protein depropionylation
Bos taurus, Gene Ontology annotations

The removal of a propionyl group from a residue in a peptide or protein.

Identifier: GO:0106230
Parent terms: is a protein deacylation
Aspect: biological process
Evidence codes: ISS sequence or structural similarity

Genes annotated directly (1):
- SIRT7 (sirtuin 7): involved in, ISS
